HAT2 (AT5G47370) (part 2 of 3)
Arabidopsis thaliana, AGRIS AtRegNet

DAP-seq targets, PMID 27203113, continued:
GSTU15, AT5G41890, AT4G05585, AT3G18410, AT5G35780, AT5G15948, AT4G08140, AT4G08680, RLP38, AT1G67300, PDF1.5, AT3G24680, AT3G29255, HEN2, AT5G17130, AT2G31690, WRKY2, WOX13, AT4G09150, AT3G30841, AIG2, AT3G32023, AT1G69981, AT2G07042, AT4G24420,
NAI2, AT1G02350, MYB76, AT2G01540, AT3G58030, AT3G24790, AT3G46600, AT4G08200, PARVUS, AT3G54080, 4CL1, AT2G27240, LSH9, AT5G32471, AT5G28523, AGL6, MUR1, AT5G50970, EMB3111, AT2G07791, AT4G38860, AT1G33180, SDG25, AT5G19890, AT2G06380,
AT5G56890, AT1G76870, AT1G02810, AT5G44565, MSRB9, AT4G06579, WNK5, GRP23, AT1G14640, ADPG1, FAD6, PRB1, TOM22-V, AT3G23085, AT3G46870, AT1G77650, AT1G44542, RVE2, AG, RR24, AT4G08945, AT1G35560, AT2G01820, BGLU18, AT1G56230,
RABA1e, AT4G29920, AT2G23090, ASY1, F8H, AT5G01210, AT1G14340, XTH18, AT5G19170, ENODL1, EIN4, ETFBETA, AT1G21440, MGH3, BIM1, AT4G24050, AT4G36640, AT4G21880, AT5G34820, AT3G42445, AT2G36700, AT2G14535, AT2G41050, AT4G06549, RABG3d,
AT2G38255, AT5G01260, AT1G43665, AT3G59230, PDLP7, PAP5, PRE1, NIP5;1, emb2410, AT2G23834, AT5G45850, AT2G10030, AT4G16540, AT5G39090, ATO, AT4G30790, AT1G73110, AT5G20858, AT4G13030, AT3G13594, SYP71, AT5G60553, CYP71A25, AT1G52695, AT5G22090,
AGL78, ABIL4, AT5G27330, AT4G08485, AT3G43340, IQD1, HB53, MIR158b, AT5G25820, BETA-VPE, AT2G39320, PP2-A8, AT2G11600, AT4G17765, AT3G26445, AT2G15045, OEP80, AT5G62280, AT3G33058, LAZ5, AT2G25185, MPK16, QWRF2, AGL91, AT3G21540,
AT1G58055, AT2G05600, nPAP, KAB1, XRI1, CTC1, AT1G76110, AT1G72210, AT4G35240, AT2G02780, ARI5, AT1G35745, AT5G58820, AT5G49760, BGLU22, AT1G04390, AT5G03610, AT2G33550, CYP94D1, IAA28, PUB39, AT4G36925, AT1G10190, AT4G17505, AT5G32678,
AT2G05087, AT2G03940, AT1G27100, SUC5, AT4G40050, AT1G34545, AT3G23160, AT4G28940, AT3G17230, AT1G66480, SUVH1, AT5G28720, AT5G34852, WRKY74, AT4G13710, AT1G71695, AT3G29270, AT5G25210, AT3G32387, AT5G48420, AT1G61667, AT1G10380, AT1G48060, AT5G28070, AT2G14700,
AT3G09140, AT5G53670, AT5G38037, AT3G53990, AT1G42960, AT1G52050, AT5G61340, AT2G04795, MYB89, AT5G25990, VDAC3, AT1G55230, AT1G43330, ACT4, AT1G68500, HB40, HVA22J, AT1G22160, AT2G06020, PHT1;4, AT4G21630, AT1G03070, AT1G70100, AT1G50630, MYB107,
AT5G52710, TOM6, AT5G62350, AT2G33707, AT1G56700, AT3G42316, SUC2, AT1G23240, AT5G34780, AT4G26055, AT4G22050, PIL2, AT5G48710, FLC, AT5G61970, RGP1, AT4G02930, AT2G43660, AT1G09880, BAP1, AT3G31422, AT1G72160, AT1G04880, CLV3, SAP,
AT5G63280, ZFP1, AT2G02960, FRO1, TCP10, AT1G61260, AT5G28894, EOL1, AT1G02575, MYB100, AT3G44950, CNGC1, AT3G55940, COPT5, ZIP5, SCPL13, CBL2, AT3G30418, REV1, AL2, GLX2-4, IRT3, AT1G70885, AT1G19900, AT5G61710,
AT4G07750, AT5G17540, ZIP2, TBL42, AT4G01910, AT5G37650, FMO, AT2G37220, DAG1, ABCC4, BME3, GSTZ2, AT4G11211, NLP7, GH9C2, GALK, UGT72E1, UMAMIT22, AT3G14830, AT3G31530, AT4G02300, AIF1, AT3G26860, GUS3, AT3G44450,
AT2G35480, ARIA, PUP11, AT4G10890, WRKY67, SOS4, CYP94B1, LCBK1, AT1G45688, AT3G10580, AT1G01240, ENA, MEE62, AT4G02490, AT5G53770, AT5G38310, AT5G19630, GA20OX4, CYP96A4, QS, AT5G42410, BGAL4, VPS35A, LBD25, AT3G45285,
AT4G32860, AT3G57450, AT1G14260, AT2G24600, AT1G26761, SUR1, AT3G32425, GT18, JRG21, AT4G16105, AT4G30970, AT1G19710, VIP5, SYP112, AT3G29720, AT5G44660, AT2G11610, AT1G10020, AHL1, AT1G06050, AT1G10745, CSN6B, AT5G19060, AT2G05450, AT5G65040,
AT5G27495, GolS10, AT4G06748, TTL1, AT5G29028, XTH32, GAD2, AT3G01472, Lhca5, RPP27, AT3G42922, NCED9, AT3G20150, AT1G23330, CAM8, PGM3, SULTR3;1, AT3G42900, AT3G54100, AT5G24680, AT1G74440, AT5G57700, GLTP3, LOH1, AT4G10060,
AT2G02835, EXT3, AT1G22540, AT3G43090, ORP1D, AT3G43730, AT4G06642, AT1G66020, AT2G39210, AT1G43720, EMS1, CES, ATM2, AT3G05950, AT2G07540, AT5G54790, MYB37, AT3G05620, XERICO, ALDH3H1, AT2G19060, PKS1, AT2G10850, TRN1, AT2G25220,
TOE3, UMAMIT33, PLDBETA2, AT5G41290, WRKY30, FAR5, AT3G45275, AT5G46875, AT4G24025, AT5G45276, AT2G14190, AT3G63210, AT1G42270, ORP1A, ULT2, AT3G55672, AT5G28143, NPG1, AT4G17810, AT1G59740, AT4G09540, BZIP60, ARR11, AT2G09953, AT3G39935,
AT2G05820, AT3G06780, AT5G57130, AT3G17920, CSY1, HAM4, AT3G42220, AT3G29787, AT5G28821, NAC096, AT2G36690, AT2G27940, ACA2, AT1G03720, AT2G11880, AT1G22550, AT2G22930, AT1G42655, RAN2, AT5G62400, AT4G09890, AT4G06571, STO, AT3G29774, RIP4,
AT5G47000, AT5G03990, AT3G28170, AT4G08876, AT4G26190, NAC050, AT5G35926, AT4G35160, GDU6, RSL4, AT2G30670, AT1G33570, AT3G29152, AT1G12870, AT4G06568, AT1G32670, ROPGEF3, AT3G22710, AT3G22970, KCO5, LBD27, HMA3, bZIP44, NRT1.5, AT5G42405,
GRH1, AT1G49730, AT2G22802, AT1G31790, MPK9, AT3G30200, HCF106, AT2G10830, AT1G48720, AT1G48745, BEL1, AT4G09170, AT5G33303, AT4G03728, AT2G06303, AT5G35460, AT3G49450, AT2G37440, GID1C, AT2G02830, AT4G11350, AT5G28773, AT5G06770, AT1G66010, BAG2,
AT-HSFB2B, GH9B13, AT2G43890, AT4G19750, AZG2, TCP16, AT1G41870, AT2G06910, AT5G06730, SNOR111, AT3G42570, Sadhu4-2, AT1G11185, AGP15, AT5G55140, AT2G21780, VND7, HVA22G, AT5G64120, AT1G21326, FMO1, AGT, AT1G44180, AT4G25410, AT4G19239,
AT1G47340, AT3G42860, FIB2, SCRL14, FBS3, MYB93, CAD5, KEA5, AT2G06760, AT3G50040, FUS3, CBL9, AT3G43583, AT5G15254, MAP18, AT1G11340, RAP2.10, SERAT2;1, AT5G60130, AT1G09483, AT2G22210, AT2G12540, AT5G01215, XND1, AFP2,
AT5G32470, PTM, CPK15, AT1G67760, AT4G22800, AT1G01990, AT3G22010, AT5G12060, AT3G57000, AT4G18975, UBC37, AT2G44195, AT2G41730, AT2G33847, AT2G44420, AT4G09190, TPPH, emb1187, AT1G56480, AtLEA4-1, AT1G32460, AT3G28510, MYB305, AT1G02074, AT1G19830,
AT2G31850, AT4G31330, USPL1, AT4G19920, AT1G53345, AT5G35076, NAC070, NANA, STZ, AT1G18130, CYP78A7, CYCD6;1, AT1G70220, AT3G27590, AT1G33290, AT4G16008, AT4G04313, AT4G36090, NRPE3B, SGA2, AT3G02480, AT1G52870, MYB40, AT1G15015, MYB77,
AT3G31910, TBL39, WRKY43, AT3G06210, AT3G32047, AT3G44140, AT1G10095, YUC2, MHK, TLP1, AT3G47330, AT1G46048, TPR12, AT1G08315, LACS2, AT3G05440, LCR33, AT3G48400, EMB3108, AT2G26720, AT2G30780, AT4G18850, PSBY, AT1G05270, AT2G35070,
AT1G77190, AT4G23080, AT1G55400, KCS1, CML23, AT4G06529, SPL12, ELF5A-1, AT5G52760, MMP, SNL4, AT3G08762, AT5G28820, AT2G10710, AT1G55240, AT1G06840, AT4G17790, ABCG12, FAR7, AT2G13410, CW14, AT3G26130, MIR160b, AT3G22057, AT4G33060,
AT1G17500, dNK, AT2G30120, AT3G19330, AT5G60580, AT3G61389, ABCG38, AT1G64340, PDLP6, AT3G48180, CLE5, GTE7, AT5G27930, AT3G43610, AT4G04150, MLP-300B, AT3G28410, AT3G07025, AT1G36730, AT2G07630, AT2G24760, AT3G22275, AT2G47560, NRPB4, PUM20,
AT2G41475, TRFL5, HRD, NAC019, AT3G62650, CYP94C1, AT4G05620, AT5G53410, AT1G53035, EXPA11, AT2G25150, SPS2F, AT5G03010, GID1B, AT2G33840, RNS1, AT3G28850, AT3G54570, AT4G05594, AT2G04280, AT1G59920, SHN3, Cand3, AT2G39960, AT5G10235,
ELIP1, AT5G32628, AT1G59780, AT1G73580, AT2G03140, AT2G31271, AT1G33860, AT3G01705, AT2G04750, AT1G77655, SEP1, ATG8E, PEL3, AT1G26860, AT3G42650, PAB5, AT4G13070, AT4G32190, SNRK2.7, AT3G28956, AT3G45990, AT1G20657, AT3G04903, AT5G32925, AT1G67600,
AT1G21490, AT4G10990, AT5G42190, AT5G15120, TDT, CYP71A21, AT4G16230, AT3G62988, AT4G08650, AT3G22104, AT2G10670, SRF8, PGL2, AT1G70640, CLE10, AT5G47160, AT5G42910, GGP1, AT4G07862, AT3G06590, AT5G28450, AT3G49210, P5CS1, AT5G48310, RHA2B,
AT1G10490, ZIP7, BSK1, AT2G24550, AT4G32924, AT4G16190, AT5G65300, AT1G35340, ACC2, AT5G34861, AT1G35920, AT5G52140, AT1G45545, ML5, AT4G10700, UNE7, ABCE1, KAT1, RRC1, AT4G11450, AT1G20250, AGL62, AT2G05632, AT1G65900, AT3G30715,
AT1G75717, AT5G05110, AT5G63350, AGL80, AT3G43950, AT3G29460, GASA6, PGA4, AT5G49700, AT5G37940, AT3G62620, AT4G20230, AT5G44572, CIPK25, AT3G08840, AT4G13996, NTMC2T5.2, AT1G11360, AT2G21895, ERD5, AT3G54270, AT4G12490, AT3G45093, UPL4, NTMC2T6.2,
AT5G22920, AT2G33960, CIPK19, ABCB15, ERF11, FLS2, AT1G45010, AIG2L, AT2G25550, CYP705A24, XYP2, XTH26, AT4G12825, AT5G28660, AT3G05770, AT5G02460, AT1G34640, AT4G39600, AT3G48950, ATCAD4, AT5G27860, AT5G53940, AT1G05785, AT4G06639, BGAL12,
AT5G27280, PHR1, AT2G38450, AT1G42430, AT3G50610, AT5G51320, ATMDAR2, AT1G34530, AT4G13965, AT1G22190, UPL5, AT2G03640, ANAC026, XIB, RbcX1, RPS18C, AT3G01660, AT1G33680, MUM2, FUS12, AT1G33615, AT2G02640, CPK27, AT5G40920, MIR167a,
AT2G29790, AT2G13860, AT3G26486, CCB4, AT2G04210, AT3G29515, AT1G48820, AT1G77992, AT5G13260, AT3G25930, ATG8F, AT1G12330, GSTF12, EXPA15, AT3G43980, PSK6, AT4G17080, AT3G47140, AT4G39900, AT3G22250, AT1G21020, AT2G04480, EMB269, AT5G55896, CM1,
FAR8, AT5G32630, AT1G75860, AT2G26695, AT4G22190, AT1G62880, AT1G76230, AT4G13320, AT2G20100, AT1G66130, AT5G13720, AT5G58020, AT2G12670, RBE, AT3G50020, AT4G05494, VIM1, FT, GIK, AT5G30584, AT3G42430, AT4G06708, YLS7, AT5G42765, NRAMP6,
AT4G20310, UVI4-LIKE, ATM1, FAD3, HSL2, AT5G45960, AT5G55135, AT3G28040, UEV1D-4, AT5G37540, AT3G27965, AT1G62975, AT2G23910, AT2G37530, GL3, AT1G61900, AT4G36590, AT3G17430, PLDGAMMA1, AT5G34869, CRR2, AT3G50730, RAP2.6, AT3G58676, TRI,
AT4G01533, AT2G10260, AT2G07521, AT3G18840, AT5G16460, AT1G61270, AT2G36730, AT4G22758, AT3G30744, AT3G57950, AT1G17147, CPD, AT1G49750, AT1G08340, AT3G25610, AT5G47420, VAMP724, NdhS, AT5G57820, AT1G35700, MIR395d, SCPL27, AT5G23110, AT1G32890, AT2G40995,
AT1G36960, AT5G33370, MYB23, MYB42, AT4G18670, AT1G13720, AT5G37150, AAE12, AT3G62499, MIR405b, AT3G51200, IDL4, TRM21, AT2G45340, HAT1, NMT2, AT5G16520, AT5G28520, UGT73B2, AT4G10520, AT4G10870, AT1G02320, SCRL26, AT4G16270, AT4G36791,
AT4G21363, AT3G42181, AT3G61170, ChiC, AT5G48490, AT3G46470, AT1G17345, AGP18, ATCTH, GLP6, AT1G52905, AT4G13680, GME, AT3G60770, AT1G03150, AT5G26320, AT4G08430, AT4G07324, AT1G48195, KCS3, AT4G31320, CRP4, tny, AT3G27910, PIP1;5,
AT3G03880, AT1G70450, AT2G46780, AT5G66310, AT3G30730, HB5, CLE44, AT3G04715, VHA-A2, SERPIN1, AT4G19430, AT4G17998, AT1G58150, AT1G61100, AT1G50660, AT1G36920, ZW9, AT1G03210, QUL2, AT5G36130, AT5G24480, PRMT4A, CWLP, LCR36, SKB1,
AT2G40081, WRKY58, AT1G32250, WNK1, AT2G18890, GH3.4, AT2G03010, AT3G62580, WNK9, SDH8, AT1G25550, CPZ, HDG11, AT4G19160, AT1G66620, AT2G09960, HSL1, AT1G35995, AT5G64320, CRF2, AT1G70720, AT5G49435, AT1G44820, AT2G38180, PBS3,
AT1G30757, AT2G06904, AMT1;4, WNK4, MYB114, HSBP, AT2G14843, AT3G31915, AT4G14200, AT5G26300, G6PD5, PPC4, EBF2, AT1G35461, AT1G05280, AT5G46300, AT3G22050, AT1G41855, AT2G46140, AT1G21990, AT3G29820, AT3G18940, AT5G14480, AT1G56423, TUB1,
AT5G42200, AT4G07944, TRFL9, AAPT2, AT2G18210, AT5G08630, AT3G15630, CYP714A2, HWI1, NFU3, AT5G04267, CYP705A17P, AT3G28530, AT3G18282, RLP42, AT1G51830, AT5G28405, AT1G56640, PFS2, GAMMA-TIP, TPS1, EMB2752, AT1G69550, AT3G51171, RABA5d,
AT4G08555, ABIL3, AT4G37240, BRS1, GLY3, SCRL24, AT4G37530, AT3G30803, BGLU21, AT5G42940, AT5G07170, AT3G32385, GLIP5, RFO1, B73, SAC3C, emb1211, AT3G01300, AT5G28970, AGL44, XRN2, AT5G38378, AT1G13605, SHN1, AT5G01170,
AT3G32980, AT3G22540, AT1G09510, AT2G05752, GLYR1, SMG7, AT3G03550, AT5G50175, AT5G35200, AT1G73380, AT4G24973, AT2G30690, CYCP3;2, AT3G53100, AT4G15050, AT1G22730, AT1G36970, AT3G49040, GATL10, AT4G21910, CESA4, AT2G19582, AT2G32340, AT1G08592, HKL1,
AT3G20390, AT1G20135, AT4G29440, AT4G08850, AGL83, AT4G04293, AT2G04130, AT5G36297, AT5G46900, AT4G02830, AT2G24950, AT1G03106, MYB11, AT5G49870, AT5G17700, AT5G46580, PHO1, AT4G17000, ABCG25, DWF1, ASHH1, NAC080, AT1G13370, NPC3, UNE5,
AT3G55580, AT2G33200, ENT6, AT1G76728, AT1G20040, CHX24, AT1G29600, RKP, AT1G66110, AT2G15960, AT2G28870, scpl47, MAKR1, AT3G17060, AT4G35870, AT2G05590, GLP5, AT5G52415, NET1C, SQP2, ICDH, AGL95, AT5G43800, AT3G49520, AT4G26255,
cwINV6, ROPGEF10, AT4G13690, AT5G53588, MYB56, AT2G27320, CYP710A2, AT1G70270, GA3OX4, LECRKA4.2, AT2G11380, LOG2, AGL92, HB17, GATL6, RHA1, PEN2, AT3G18020, FBH2, NRPD1A, AT4G12640, TAAC, AT3G27610, GA2OX8, AT2G09956,
HB33, MIR167c, AT1G05650, WIN2, AT2G40600, AT2G10232, AT2G46308, AT1G75163, AT2G06960, AT4G30020, TBL7, STRS1, PTI1-4, AT3G45480, AT5G61240, AMY1, VSR1, AT1G29650, AT4G15060, AT1G56418, AT2G11165, VEL2, AT5G65274, AT4G22290, AT1G53180,
ZYP1b, AT5G45905, AT3G20370, SYP32, AT1G26796, AT1G47465, AT5G27690, AT3G59000, AT1G36390, AT5G28927, AT2G45720, ANNAT2, YUC8, AT1G77090, CRK39, AT1G54790, AT1G44000, AT3G28700, AT5G51812, VAB2, AT4G06716, PAA2, AT2G26120, AT2G05082, AT1G64385,
AT2G01250, AT3G44713, AT4G05306, AT1G04570, AT2G39300, AT5G24206, PHV, AT5G58900, HEMA2, SIGE, GTR2, DND1, FLA18, AT5G63680, NIK2, UCN, AT5G21535, AT4G31230, GolS2, NRPB6B, AT2G15260, AT1G05140, MIR397b, ATM, AT5G22590,
AT1G66320, SWEET8, AT1G54955, AT1G53163, IAGLU, AT4G13455, AT2G07811, AT1G67105, AT3G25630, ARAB-1, DGAT3, MEE59, AT4G14470, ARF12, AT2G34330, AT3G31440, NTM1, AT2G05680, AT3G55230, NRT2.4, SCN1, AT1G49900, AT3G16530, KAN2, KNATM,
NRT2:1, LCR63, AT2G13115, AT4G17850, AT3G13430, AT3G51057, AT2G34800, AT4G22720, AT1G66852, CPR1, MPK7, AT5G49440, AT3G47341, AT5G46770, AT3G51090, IDL2, AT1G22120, AT1G51790, AT1G31030, AT1G66235, RIN4, MYB101, NAC014, KNAT7, AT3G11870,
AT3G28220, AT4G32350, PRA1.B2, AT1G27000, AT2G03740, AT3G43442, AT2G39360, AT5G37880, AT5G36900, AT1G73510, AT2G31370, AT4G07662, AT5G40520, AT1G43000, MYB64, AT5G09345, AT2G25697, AT1G19025, AT3G29768, LEC2, ckl5, NPR1, AT1G57777, AT2G02520, AT2G07704,
AT5G24760, AT1G43600, AT1G64380, AT4G22110, AT3G54830, AARE, AT5G18310, AT4G22320, AT2G35290, AT5G51500, WRKY75, BSL3, AT1G30710, AT4G10530, AT3G26700, GRP5, NRPE7, NF-YB8, PIP2A, MIR396b, SADHU8-1, BBX21, AT1G14048, emb2739, AT1G76980,
AT5G52130, AT3G43430, AT2G20298, AL3, Rap2.6L, CUC3, AT1G26290, AT3G06770, NGA4, AT4G03732, AT4G10210, LCR11, AT4G04601, SKIP2, MAP65-1, AT3G43080, AT4G08790, AT1G64355, AT2G42150, SCL8, AT2G07320, AT2G04047, AT3G03440, AT2G14285, MES1,
AT2G12460, LCR69, AT5G49370, AT5G20440, SUE4, AT3G60520, AT2G18090, AT3G05220, AT5G21080, AT3G25700, AL5, AT4G01140, BGLU27, AT2G36090, AT3G59830, AT3G33528, AT5G42680, ATERDJ3A, AT1G42470, AT3G02500, STS, AT1G27580, AT5G53900, ILR1, AT2G01580,
AT5G06490, CESA2, AT5G64030, AT4G36530, AT3G57890, AT1G59885, AT1G19835, WRKY55, AT5G05230, AT5G41110, NAC058, AT2G28660, ABCI18, MSRB2, GATA2, MIR164b, PUB15, AT2G07780, PLA-I{beta]2, AT1G18010, AT2G47200, AT3G21970, SCAR4, AT5G46610, AT2G37750,
AT5G23155, SOUL-1, WRKY36, AT3G30847, AT1G31990, CSLC6, AT4G09070, AT4G14900, AT1G63430, AT5G38195, AT5G61990, WRKY13, AT3G11130, AT5G47620, EXL4, RALFL10, AT3G09060, AT2G43620, AT3G26147, AT3G20030, AT5G56865, MIR858a, AT4G08263, NLM1, AT4G01925,
AT3G57790, AT1G63105, AT5G49280, PP2A-1, GSH2, ALMT9, AT5G26250, AT2G28360, FAB1A, AT1G51910, NDA2, AT2G15815, AT1G08220, HOL1, AT4G09647, AT4G08640, AT3G62270, AT1G42240, 2-Cys Prx B, AT3G28900, NST-K1, NF-YA9, AT4G11230, ARL2, emb1067,
AT1G76480, AT2G25025, GSL12, CRF6, AT4G16935, LBD9, AT3G03230, AT1G21000, PER4, PP2C74, AT5G59080, AT5G64850, AT5G28800, AT4G16770, CYP81F4, AT2G19220, AT2G12475, AT2G34730, AT4G10970, AGL72, AT1G50750, AT2G16790, AT3G42180, MEB2, AT2G48030,
AT2G06912, AT3G45620, AT1G44224, AT1G10140, AT2G17930, AT5G22100, SSI2, AT1G71950, AT4G08949, AT5G34810, AT2G14455, AT5G40630, AT2G07510, AT5G12260, AT5G22140, TRM17, AT5G28710, XLG1, VTI13, AT3G30690, AT1G36950, BRIZ1, AT3G44590, RABH1d, AT5G12930,
EBS, AT5G56830, AT1G31780, SOL1, AT4G34540, AT5G62780, AT5G57150, MEE38, AT5G62623, AT3G50808, TOE2, AT5G57345, AT5G06060, AT4G14746, AT3G27283, AT5G35340, AT1G33070, AT5G01090, AT5G47510, ABCI7, HDK, AT3G07215, AT3G30183, AT1G32280, AT4G01410,
ROC2, AT3G50301, STK, EDA6, AT3G53730, AT1G10385, AT2G39518, RIPK, AT3G29010, AT2G22145, AT2G25482, DGK6, AT2G11440, VIM3, AT5G28935, CYN, AT1G22600, AT5G53590, AT2G21430, AT2G37435, AT2G07580, AT3G28990, NAC010, AT3G46370, AT3G42924,
AT4G03695, AT3G30843, ENT4, SAUR28, AT5G37750, AT5G35180, AT1G14730, CEF, AT4G02360, IRX9, ATX1, RPT2, ELF4-L2, AT3G23620, PEP, UNE2, AT4G19980, AT5G45840, AT1G70990, NUDT11, AT5G61660, LBD13, AUF2, AT3G26511, NRT1.8,
GXMT1, AT3G01860, BIP1, AT4G02005, AT2G22821, AT5G59020, AT1G33770, BGLU43, AT5G41590, AT1G35333, AT3G53680, AT5G44150, AT1G15740, AT2G05580, AT2G30000, AT2G16620, SDE3, AT5G67390, AT3G42717, AT2G41905, ATCSLB05, AT1G54320, AT1G49290, SPT, AT1G08940,
AT5G06550, AT3G62180, AT2G36330, PBS1, MEE23, AT4G33150, MKS1, AT1G36406, MYB30, FUT9, AT1G20690, UPL1, AT3G16175, AT4G16240, AT3G16850, AT4G13442, AT5G38130, AT4G08395, ORP1C, MYB15, AT3G42920, AT1G70944, AT3G11530, AT3G31023, LBO1,
HXK3, AT3G57980, AT2G05920, AT4G14780, AT3G32925, TUA3, TMO6, AT3G45630, AT4G09625, GC4, AT1G22110, AT3G46384, AT3G44830, AT5G46030, UBC26, AT5G35111, DEL1, GLN1.3, AT5G45180, AT4G04157, AT1G69430, AT5G43400, GLUR2, AT3G60690, AT1G13609,
AT3G25660, TGG1, AT4G01170, AT2G14790, ZPR3, AFB3, LTP12, AT4G13620, AT1G72420, AT3G51100, CNGC8, AT4G33960, AT5G56530, CYP702A3, AT4G04940, IAA2, RSL2, AT5G24010, MYB55, PAPP2C, AT2G14730, AT2G16586, AT3G42255, MYB86, AT1G04670,
AT3G49310, AT1G01490, AT5G66270, CLE11, AT3G44760, AT4G08345, AT5G02230, ATBETAFRUCT4, AT1G28591, AT1G74460, AT2G36260, AT1G22670, AT3G55240, AT1G75388, AT1G52857, AT3G43850, AT4G03300, MIR168b, AT5G43420, NUDT8, ADS1, AT4G13968, AT4G16040, PIP2B, UCP5,
LCR16, AT1G49050, AT5G01280, AT5G59960, EXO70D1, AT3G21805, AT3G20705, AT1G27700, ACBP6, NRT1.7, AT1G19230, AT1G30282, AT1G47470, AT1G51320, HAT3, AT5G25950, HB-12, SIP4, AT1G61640, AT5G04386, AT1G44140, AT1G45403, AT1G44960, A/N-InvD, SAMC1,
AT3G48510, AT5G35555, AT3G54450, SPDS3, TAA1, AT1G62520, GR-RBP1, AT3G27473, bZIP2, ALPHA DOX2, AT4G34588, AT1G63810, MYB50, AT4G05430, AT3G23840, AT5G26673, IQD13, GYRB2, AT1G27280, STOP1, AT3G56050, AT1G61255, AT2G33175, ALY1, ALPHA-SNAP1,
ARFB1B, AT4G32800, AT5G54215, AT2G03320, KIPK, AT4G07945, AT5G27967, AT5G37440, AT3G13480, AT3G46280, AT3G32966, AT1G26799, AT3G31460, AT5G41401, SRF6, AT1G24300, AT1G45150, ATH1, ATMAP4K ALPHA1, AT3G20430, AT5G27530, CYP705A13, AR781, PGR7, HB-2,
IPT8, AT1G75870, AT3G23970, AT1G28030, NIG1, AT4G24480, GH9B10, FUS9, AT3G20920, AT2G26620, AT5G43920, UGT73B5, AT5G25800, AT5G19015, AT2G28390, AT2G07520, AT2G43460, HB21, AT2G10480, CAT3, AT2G11462, AT3G30845, AT4G10695, AT2G05700, AS2,
AT5G22310, AT5G12450, AT1G32260, AT1G78410, AT4G21445, AT1G42590, AT4G01610, AT1G64235, AT4G12410, CUL2, AT5G21130, AT4G10465, AT2G19250, AUX1, AT1G12100, AT5G53720, AT2G01480, AT3G42553, AT3G29205, AT4G05590, AT1G57600, AT3G11680, AT2G27770, AT5G31838, AT5G35608,
KDR, GH9B18, AT5G27603, JAL34, CYP96A8, AT2G21465, AT1G30016, AT2G16140, AT2G10557, AT3G18170, AT5G33380, bbx23, TTL3, AT5G07571, UMAMIT11, LHCA2, RCI2B, AT3G12965, ERF4, AT2G42390, AT3G17160, scpl21, AT1G14890, FIM5, AT1G75400,
AT5G42504, AT5G27965, AT3G28640, AT2G01973, AT5G50011, AT5G51840, AT3G43170, GSR 1, AT4G23050, AT3G24250, MIR160a, SWEET11, AT4G03260, ELF8, AT5G27240, AT3G55960, SCPL9, AT5G24890, AT1G47980, MIR169d, AT1G62305, ATL4, AT2G12400, AT5G26590, TRO,
TAF5, PCN, AT5G52150, AT5G38975, AT2G14770, AT5G51510, AT1G43660, AT4G06676, TGA1, HSD6, SKP2B, XRCC4, AT1G04720, AT5G53815, MIR775, AT5G28715, AT2G07590, AT4G26880, AT1G63295, AT2G32430, LPP3, IRE1-1, CRCK2, GHS1, AT4G09012,
BGLU31, CYP71B27, AT1G19086, CYCD1;1, SWEET2, ZF2, c-NAD-MDH2, AT5G27430, AIL6, MDP40, AT5G67130, bZIP7, AT3G42542, AT2G17300, AT3G42280, FBH3, AT2G06390, NPR3, AT3G45810, DGK5, WHY3, AT2G14990, AT2G33490, AT2G10965, NF-YB7,
AT3G07820, AT3G02220, DIR6, AT1G09812, AT3G21330, AT1G76050, ARF9, AT3G27809, CXIP2, APE2, FRO3, PGY2, NAPRT2, CVL1, AT1G67860, AT1G77150, AT2G07020, AT3G07940, AT2G28370, FRS10, AT5G38220, AT4G01980, UBP19, AT1G21528, SEN1,
AT3G61820, AT1G57580, MIR399f, AT1G06020, AT1G13608, RTFL21, FUT12, HB-1, SD2-5, AT1G47885, UK/UPRT1, AT4G02860, AT3G27835, HP6, AT4G09500, D6PK, ABCI12, AT5G52882, CINV1, AHL19, FRD3, AT4G30670, AT1G69680, AGL87, WRKY14,
AT1G54500, AT5G45200, NAC061, AT2G06260, OPT8, NAC083, AT3G28580, GA2OX7, PAF1, AT5G45790, AT5G35735, AT2G39975, AT1G35760, MAP1B, M17, AT5G23665, ABAP1, AT1G35630, BES1, AT2G28810, AT3G44117, PRA1.F4, AT2G18200, CYP78A5, AT1G11270,
AT1G44382, AT4G13575, AT2G34655, AT4G03040, AT5G46025, WCRKC2, MOM, AT5G34450, AT4G34780, ZW18, LCR, NUP155, AT3G16280, AT1G33600, AT1G55604, DOF6, AT2G45750, CDL1, SQP1, AT1G07135, AT2G34110, AT2G13116, AT1G06090, AT5G19175, AT2G05635,
AT1G36445, AT3G43840, SKU5, AT1G14960, AT5G10990, AT5G52650, AT1G31983, MYB108, CAX1, SAP7, RHL41, AT1G75880, EIF2 BETA, AT5G24080, AT1G13970, AT4G03580, SUC1, AT1G21080, AT1G42700, AT2G26455, AT4G07380, ATHB13, AT1G30320, MEE15, MIR779,
AT1G32680, AT5G33410, AT4G14815, AT2G13150, COL4, AT2G01275, OZF2, AHP4, AT5G61100, AT3G14560, AT2G26210, CUC1, SLAH3, AT3G50620, AT2G43120, NAP1;1, CcdA, AT2G47670, CLE21, AT3G12775, AT3G10470, AT4G02090, AT1G23300, AT1G05660, AT3G43128,
ATG8D, AT1G42520, PAP12, AT2G22200, UNE10, MLO3, NEK6, AT2G35820, AT4G23970, AT5G42235, AT5G62370, CHIA, AT2G28730, AT1G23720, CRR28, LRL1, AT4G26550, AT4G04310, AT3G10900, AT5G65180, AT3G43425, AT2G45610, AT2G24170, AT2G14810, AT1G60095,
CSLB01, AT1G27570, AT2G15320, AT2G01667, GDU5, AT1G56660, CSLC04, YUC6, AT5G48060, AT5G32621, AT5G38440, AT1G33170, ACA10, AT3G28321, PIN8, ACL, AT4G04276, AT2G20050, AT4G04985, MIR426, AT1G62310, PIP2;5, LCR47, MLO1, SOG1,
AT4G21745, Iqd4, AT3G58560, AT3G53400, UMAMIT30, AT2G06822, AT5G43405, AT5G18260, PP2-A14, ARF4, AT4G07031, CYP81K2, PIT1, IPT5, AT1G48010, AT1G30760, ATRX, AGP7, AT2G41890, AT3G26460, AT1G66900, AT3G56277, LCR50, AT2G20080, Kin3,
AT1G53080, AT1G11120, AT1G08590, CHX16, EMB3142, AT1G05575, ACS7, LCR19, AT2G04540, ZCF61, AT1G70790, AT2G16840, AT2G30990, SULTR2;1, GA1, CSLA02, EXP26, AT5G25170, AT3G25716, AT2G19390, AT2G30460, AT2G12100, AT2G16270, AT3G06070, AT3G10526,
AIRP2, DOF4.5, AT4G08610, EMB2083, XTH31, NCRK, AT1G06148, GGPS3, ABO3, CVP2, AT1G63230, AT3G24614, AT3G29830, AT4G09587, AT5G36270, AT2G26790, AT1G15860, TO2, AT4G06632, AT1G48340, AT2G28410, AT4G04545, AT5G50915, AT1G48330, ACO3,
AT1G15850, AT1G23230, ARI3, AT5G38830, AT1G26620, AT4G11000, FLA15, AT5G37740, AT5G31804, AT3G15960, EDA2, AT2G02840, AT1G17620, AT3G30685, ERF104, AT3G15300, CSLC12, AT5G34854, AT2G04036, AT2G02630, AT3G60850, PDIL1-6, AT2G24230, AT1G11670, AT3G42875,
AT2G08986, PSI-P, AT1G33607, ATMAP65-6, AT3G21080, AT2G12461, AT3G22955, IKU1, FTRA2, AT3G10320, AT5G36980, AT5G27606, AT4G36700, AT5G64552, AT5G57400, AT1G61160, TRM19, AT5G60978, LOG1, WRKY57, AT2G14280, AT4G14060, AT1G78110, FER4, PAL1,
AT1G37012, KING1, VHA-A1, AT1G62050, AT2G27180, ICE1, AT4G06750, AT4G37620, PUM12, AT5G36200, MYB69, TPS11, AT3G58180, AT5G19090, RBP1, HVT1, AT2G36030, AT1G05330, AUL1, AT5G54520, LUP5, EDF3, AT1G30350, PUCHI, AT1G47380,
AT1G32740, AT4G15053, FBS4, PS2, AT5G28620, AT5G13250, STM, AT4G03570, AT4G14000, UBP9, AT3G58340, AT3G30416, AT3G26720, RR13, AT2G42970, AT2G35250, AT5G41630, TLP5, AT1G63920, AT2G25780, emb1967, AT2G12325, AT5G28090, OTP81, AT2G05970,
REME1, AT1G60460, AT5G28040, AT1G08750, AT2G10440, AT5G03668, AT1G16810, AT2G30090, ICL, AGP9, AT3G43410, AT1G63010, AT2G20362, AT5G23750, ARAD1, AT2G40760, COB, AT1G53970, GSTU16, GPT2, OLEO4, AT3G28770, AFH14, AT3G48880, ATS3,
LCR20, AT1G17145, AT1G28630, AT1G36030, AT1G35820, RBL7, AT2G11030, AT3G32305, AT5G44585, AT3G47160, AT2G17150, AT2G31240, MUB1, AT4G32375, AT2G11870, TOC64-III, MYB36, WUS, MES9, AT5G37870, AT2G05830, AT5G10340, AT3G27100, AT1G45760, AT2G03810,
AT2G10240, PID2, AT1G42570, AT4G09690, FLA7, ELF5A-3, GRX480, AT5G48900, AT3G49900, LCR27, AT2G17940, AT3G45800, HB32, AT1G26370, AT2G23710, WLIM2a, BAM1, AT4G39720, ACS6, AT1G48490, MAPKKK6, AT1G13607, OFP12, ATI2, AT4G23090,
AT2G28690, AT3G51210, AT3G60238, AT1G47389, AT1G48560, AT3G47530, FRA1, UVR8, AT3G19895, AT2G07215, AT5G31122, AT3G10820, AT1G58280, PHT4;3, ECS1, AT4G32330, AT2G18162, AT3G04732, AT2G40008, RK3, AT4G16447, AT2G14520, AT2G15128, AT4G02410, AT5G37030,
AT3G56580, LAG13, SOT7, CYP705A12, AT4G00124, AT2G19825, LCR52, KAN, ARF21, AT4G08953, LYM2, AT3G50695, AT5G66180, AP2, MIR823, AT2G03920, AT1G58245, AT5G02330, AT5G18970, SCRL8, AT2G28490, AT2G01818, AT1G24440, AT4G30690, AT4G08035,
AT5G06400, LGT9, AT5G48140, AT5G26090, ICS2, AT4G06535, TOM1, CYP71A13, AT2G02148, AT1G17940, PPD1, LCR81, AT4G08347, AT4G16200, AT1G70420, AT3G50150, AT2G15780, AT1G55365, PIP2;4, AT4G32285, AT4G25400, AT2G12650, PTR1, AT3G02160, AT5G19257,
AT4G08540, BRG2, RABG1, MTHFR2, ETR2, AT2G05845, RTFL14, AT4G30170, AT1G31050, AT1G20270, AT5G51010, CRK20, AT1G35780, AT3G30460, LEA7, AT4G36945, CHX15, AT2G23680, AT3G25600, AT1G33300, TOPP8, NRPB3, PR1, AT3G54780, AT5G08520
